Relations of Homo sapiens CABLES1 in curated interaction databases, through Pathway Commons

CABLES1 interacts with ABL1 (HPRD) [PMID 11955625]; ACE2 (BioGRID) [PMID 37499664]; ADGRG2 (HPRD) [PMID 15174051]; ADRA1B (HPRD) [PMID 15174051]; AGA (HPRD) [PMID 15174051]; AHSG (HPRD) [PMID 15174051]; AKAP1 (BioGRID) [PMID 34079125]; AKT1 (BioGRID) [PMID 24462114]; ALB (IntAct/BioGRID/HPRD) [PMID 15174051]; AMPD3 (HPRD) [PMID 15174051]; ANAPC2 (BioGRID) [PMID 34079125]; AP1M1 (HPRD) [PMID 15174051]; AP4E1 (HPRD) [PMID 15174051]; APOA1 (HPRD) [PMID 15174051]; APOA2 (HPRD) [PMID 15174051]; APOA4 (HPRD) [PMID 15174051]; APOC1 (HPRD) [PMID 15174051]; APOC2 (HPRD) [PMID 15174051]; APOC3 (HPRD) [PMID 15174051]; APOE (HPRD) [PMID 15174051]; ATM (HPRD) [PMID 15174051]; BBC3 (HPRD) [PMID 15174051]; CAMTA1 (HPRD) [PMID 15174051]; CCNA1 (HPRD) [PMID 11733001]; CCNE1 (HPRD) [PMID 11733001].
CABLES1 interacts with CDC45 (HPRD) [PMID 15174051]; CDCP1 (HPRD) [PMID 15174051]; CDK10 (BioGRID) [PMID 36736316]; CDK12 (BioGRID) [PMID 36736316]; CDK17 (HPRD) [PMID 11527406]; CDK3 (HPRD) [PMID 11733001]; CDK5 (IntAct/BioGRID/HPRD) [PMID 10896159, 20559324, 23455922, 23602568, 25852190, 26186194 and 4 more]; CDK7 (BioGRID) [PMID 36736316]; CDK9 (BioGRID) [PMID 36736316]; CDKN1A (BioGRID) [PMID 24975575]; CEP44 (HPRD) [PMID 15174051]; CFB (HPRD) [PMID 15174051]; CFD (HPRD) [PMID 15174051]; CFH (HPRD) [PMID 15174051]; CHKB (HPRD) [PMID 15174051]; CLCA2 (HPRD) [PMID 15174051]; CNOT1 (HPRD) [PMID 15174051]; CRB1 (HPRD) [PMID 15174051]; CROT (HPRD) [PMID 15174051]; CST3 (HPRD) [PMID 15174051]; CTSL (HPRD) [PMID 15174051]; DCD (HPRD) [PMID 15174051]; DERL1 (HPRD) [PMID 15174051]; DGKG (HPRD) [PMID 15174051]; DICER1 (HPRD) [PMID 15174051].
CABLES1 interacts with DLK1 (IntAct/BioGRID) [PMID 26186194, 28514442, 33961781]; DMD (HPRD) [PMID 15174051]; EXOSC8 (IntAct/BioGRID) [PMID 30021884]; F2 (HPRD) [PMID 15174051]; F7 (HPRD) [PMID 15174051]; FGA (HPRD) [PMID 15174051]; FGFR4 (IntAct/BioGRID) [PMID 35384245]; FIBP (IntAct/BioGRID) [PMID 26186194, 28514442, 33961781]; FN1 (HPRD) [PMID 15174051]; GABBR1 (HPRD) [PMID 15174051]; GARIN5B (HPRD) [PMID 15174051]; GCN1 (HPRD) [PMID 15174051]; GFAP (HPRD) [PMID 15174051]; GJC2 (HPRD) [PMID 15174051]; GOPC (IntAct/BioGRID) [PMID 28514442, 33961781]; GRAP2 (HPRD) [PMID 15174051]; GSN (HPRD) [PMID 15174051]; HP (HPRD) [PMID 15174051]; HPX (HPRD) [PMID 15174051]; IGDCC4 (HPRD) [PMID 15174051]; IGHG1 (HPRD) [PMID 15174051]; IGKC (HPRD) [PMID 15174051]; ITGA2 (HPRD) [PMID 15174051]; ITGB5 (HPRD) [PMID 15174051]; ITIH1 (HPRD) [PMID 15174051].
CABLES1 interacts with JARID2 (HPRD) [PMID 15174051]; KCNMA1 (HPRD) [PMID 15174051]; KLK3 (HPRD) [PMID 15174051]; KRAS (BioGRID) [PMID 34079125]; KRT1 (HPRD) [PMID 15174051]; KRT10 (HPRD) [PMID 15174051]; KRT13 (HPRD) [PMID 15174051]; KRT14 (HPRD) [PMID 15174051]; KRT16 (HPRD) [PMID 15174051]; KRT5 (HPRD) [PMID 15174051]; KRT6A (HPRD) [PMID 15174051]; KRT6B (HPRD) [PMID 15174051]; KRT9 (HPRD) [PMID 15174051]; LAT (HPRD) [PMID 15174051]; LCK (BioGRID) [PMID 34079125]; LDB3 (HPRD) [PMID 15174051]; LZTS2 (BioGRID) [PMID 29395067]; MEX3B (BioGRID) [PMID 29395067]; MIA2 (HPRD) [PMID 15174051]; MIB1 (BioGRID) [PMID 31462741]; MYL4 (HPRD) [PMID 15174051]; NCOA3 (HPRD) [PMID 15174051]; NLRC4 (HPRD) [PMID 15174051]; NPHS1 (HPRD) [PMID 15174051]; OBSL1 (HPRD) [PMID 15174051].
CABLES1 interacts with OR2T6 (HPRD) [PMID 15174051]; OR3A2 (HPRD) [PMID 15174051]; OR8D2 (HPRD) [PMID 15174051]; OTUD4 (BioGRID) [PMID 29395067]; PALB2 (HPRD) [PMID 15174051]; PCDH1 (HPRD) [PMID 15174051]; PCED1B (HPRD) [PMID 15174051]; PDE4B (HPRD) [PMID 15174051]; PDZRN4 (HPRD) [PMID 15174051]; PEG3 (HPRD) [PMID 15174051]; PF4V1 (HPRD) [PMID 15174051]; PLA2G4F (HPRD) [PMID 15174051]; PLAG1 (HPRD) [PMID 15174051]; PLEKHA4 (BioGRID) [PMID 31091453]; POU6F2 (HPRD) [PMID 15174051]; PPBP (HPRD) [PMID 15174051]; PRG4 (HPRD) [PMID 15174051]; PRPS2 (BioGRID) [PMID 33961781]; PRSS3 (HPRD) [PMID 15174051]; QTRT2 (HPRD) [PMID 15174051]; RAC1 (BioGRID) [PMID 31871319]; RAC2 (BioGRID) [PMID 31871319]; RAC3 (BioGRID) [PMID 31871319]; RANBP2 (HPRD) [PMID 15174051]; RANBP3 (HPRD) [PMID 15174051].
CABLES1 interacts with RESF1 (HPRD) [PMID 15174051]; RHOB (BioGRID) [PMID 31871319]; RHOD (BioGRID) [PMID 31871319]; RHOF (BioGRID) [PMID 31871319]; RHOH (BioGRID) [PMID 31871319]; RHOJ (BioGRID) [PMID 31871319]; RLF (HPRD) [PMID 15174051]; RNF123 (BioGRID) [PMID 29676528]; RYR2 (HPRD) [PMID 15174051]; SACS (HPRD) [PMID 15174051]; SCAF1 (HPRD) [PMID 15174051]; SCN5A (HPRD) [PMID 15174051]; SEC61B (HPRD) [PMID 15174051]; SEMA6C (HPRD) [PMID 15174051]; SERPING1 (HPRD) [PMID 15174051]; SETX (HPRD) [PMID 15174051]; SGO2 (HPRD) [PMID 15174051]; SH3BP5 (HPRD) [PMID 15174051]; SLA2 (HPRD) [PMID 15174051]; SLC1A5 (HPRD) [PMID 15174051]; SLC25A13 (HPRD) [PMID 15174051]; SLC9A8 (HPRD) [PMID 15174051]; SORBS3 (HPRD) [PMID 15174051]; SPAST (HPRD) [PMID 15174051]; SPATA31A7 (HPRD) [PMID 15174051].
CABLES1 interacts with ST13 (HPRD) [PMID 15174051]; TDRD7 (HPRD) [PMID 11527406]; THRAP3 (HPRD) [PMID 15174051]; TIAM1 (HPRD) [PMID 15174051]; TLN2 (HPRD) [PMID 15174051]; TMEM115 (HPRD) [PMID 15174051]; TOP3B (BioGRID) [PMID 35748872]; TP53 (IntAct/BioGRID/HPRD) [PMID 11706030, 14637168]; TP63 (IntAct) [PMID 20559324]; TP73 (HPRD) [PMID 11706030]; TRAPPC11 (HPRD) [PMID 15174051]; TRIM25 (BioGRID) [PMID 29117863]; TSC22D1 (HPRD) [PMID 15174051]; TTN (HPRD) [PMID 15174051]; TTPAL (HPRD) [PMID 15174051]; TTR (HPRD) [PMID 15174051]; VPS33A (BioGRID) [PMID 29778605]; VPS33B (BioGRID) [PMID 29778605]; ZCCHC10 (BioGRID) [PMID 33961781]; ZNF232 (HPRD) [PMID 15174051]; ZNF292 (HPRD) [PMID 15174051].